glutamate decarboxylase activity
Drosophila melanogaster, Gene Ontology annotations

Catalysis of the reaction: L-glutamate = 4-aminobutanoate + CO2.

Identifier: GO:0004351
Parent terms: is a carboxy-lyase activity
Aspect: molecular function
Evidence codes: IBA biological aspect of ancestor; IDA direct assay; IEA electronic annotation; ISS sequence or structural similarity; NAS non-traceable author statement

Genes annotated directly (2):
- Gad1 (Glutamic acid decarboxylase 1): enables, IDA PMID:10939332; NAS PMID:11753421; IEA; IBA
- CG5618 (uncharacterized protein): enables, ISS
